MYLK3 (myosin light chain kinase 3)
Homo sapiens, KEA3, PhosphoSitePlus 2021 library

Content: substrates from PhosphoSitePlus

Substrates (1):
- MEF2C (myocyte enhancer factor 2C)
